Streptococcus gordonii str. Challis substr. CH1: curated Gene Ontology annotations
Source: UniProt-GOA
Evidence codes: EXP inferred from experiment; IMP mutant phenotype; ISS sequence or structural similarity

DNA-binding transcription repressor activity (molecular function, GO:0001217)
- ccpA (Catabolite control protein A): enables, IMP PMID:21571883

glycerol kinase activity (molecular function, GO:0004370)
- glpK (Glycerol kinase): enables, ISS

nucleic acid binding (molecular function, GO:0003676)
- abpA (Amylase-binding protein AbpA): enables, EXP PMID:25739638

transcription cis-regulatory region binding (molecular function, GO:0000976)
- ccpA: enables, IMP PMID:21571883

cell surface (cellular component, GO:0009986)
- sspA (Streptococcal surface protein A): located in, EXP PMID:9393810
- sspB (Streptococcal surface protein B): located in, EXP PMID:9393810

protein-DNA complex (cellular component, GO:0032993)
- ccpA: part of, IMP PMID:21571883

biofilm matrix assembly (biological process, GO:0098785)
- hsa (Streptococcal hemagglutinin): involved in, IMP PMID:27616700
- padA (Platelet adherence protein A): involved in, IMP PMID:27616700

glycerol metabolic process (biological process, GO:0006071)
- glpK: involved in, ISS

negative regulation of DNA-templated transcription (biological process, GO:0045892)
- ccpA: involved in, EXP PMID:21571883

surface biofilm formation (biological process, GO:0090604)
- hsa: involved in, IMP PMID:27616700
- padA: involved in, IMP PMID:27616700
